Organism: Escherichia coli K-12
Source: Gene Ontology annotations
Aspect: biological process
Evidence codes: IBA biological aspect of ancestor; IDA direct assay; IEA electronic annotation; IMP mutant phenotype

Genes annotated directly (11):
- hofN (DNA utilization protein HofN): acts upstream of or within, IMP PMID:16707682
- hofP (DNA utilization protein HofP): acts upstream of or within, IMP PMID:16707682
- endA (DNA-specific endonuclease I): acts upstream of or within, IMP PMID:4105037 | involved in, IBA
- hofQ (DNA utilization protein HofQ): acts upstream of or within, IMP PMID:16707682
- hofO (DNA utilization protein HofO): acts upstream of or within, IMP PMID:16707682
- McrB-S: acts upstream of or within, IDA PMID:2664457
- xseA (exodeoxyribonuclease VII subunit XseA): involved in, IDA PMID:6284744; IEA
- yhgH (DNA utilization protein YhgH): acts upstream of or within, IMP PMID:16707682
- xseB (exodeoxyribonuclease VII subunit XseB): involved in, IDA PMID:6284744; IEA
- hofM (DNA utilization protein HofM): acts upstream of or within, IMP PMID:16707682
- sbcB (exodeoxyribonuclease I): acts upstream of or within, IDA PMID:14235546 | involved in, IDA PMID:18591666; IDA PMID:20018747; IDA PMID:23609540

Complexes and other annotated entities (1):
- Exodeoxyribonuclease VII complex: involved in, IDA PMID:6284744

GO term: DNA catabolic process
The cellular DNA metabolic process resulting in the breakdown of DNA, deoxyribonucleic acid, one of the two main types of nucleic acid, consisting of a long unbranched macromolecule formed from one or two strands of linked deoxyribonucleotides, the 3'-phosphate group of each constituent deoxyribonucleotide being joined in 3',5'-phosphodiester linkage to the 5'-hydroxyl group of the deoxyribose moiety of the next one.
Identifier: GO:0006308
Synonyms: DNA breakdown; DNA catabolism; DNA degradation
Parent terms: is a DNA metabolic process; is a nucleic acid catabolic process
